Organism: Homo sapiens
Source: Harmonizome dataset GO Biological Process Annotations 2023
Set type: biological process
Association: gene-biological process associations from curated gene annotations
Measurement: association by literature curation

Genes (78):
ABCC6 ALPL ANK3 ATP13A2 ATP6V1B1 ATP7A BMP6 CAV1 CIB2 CIB3 CLDN16 CNNM2 CNNM4 COMMD1 COX11 CUTC CYBRD1 CYP11B2 CYP27B1 CYP4A11 CYP4F12 CYP4F2 FAM20A GRIN1 HAMP
HFE HJV HMOX1 ITPR3 JPH2 KCNA1 KCNH2 LETM1 LETM2 LETMD1 MT3 NEO1 PICALM S100A14 SCNN1A SCNN1B SCNN1G SELENON SLC11A1 SLC11A2 SLC12A1 SLC12A2 SLC12A3 SLC12A4 SLC12A5
SLC12A6 SLC12A7 SLC12A8 SLC12A9 SLC24A4 SLC39A10 SLC39A12 SLC39A14 SLC39A4 SLC39A5 SLC39A6 SLC39A8 SLC40A1 SLC4A11 SLC8A1 SLC9B2 SNCA TESMIN TFR2 TMPRSS6 TMTC2 TRPV5 TRPV6 UNC80 WFS1
WNK1 XIAP ZNHIT1

Gene set: monoatomic cation homeostasis
Any process involved in the maintenance of an internal steady state of cations within an organism or cell. (Gene Ontology, GO_0055080)
Link: http://amigo.geneontology.org/amigo/term/GO_0055080
